GO term: sulfur compound metabolic process
Species: Canis lupus familiaris
Database: Gene Ontology annotations
Description: The chemical reactions and pathways involving the nonmetallic element sulfur or compounds that contain sulfur, such as the amino acids methionine and cysteine or the tripeptide glutathione.
Identifier: GO:0006790
Synonyms: sulfur metabolism; sulphur metabolic process; sulphur metabolism
Parent terms: is a metabolic process
Child terms with annotated genes: sulfur amino acid metabolic process (23); sulfate assimilation (2); acyl-CoA metabolic process (64); glutathione metabolic process (45); biotin metabolic process (1); lipoate metabolic process (1); coenzyme A metabolic process (16); thiocyanate metabolic process (4); sulfur oxidation (3); sulfide oxidation (1); alkanesulfonate metabolic process (7); S-methylmethionine metabolic process (1); thiamine-containing compound metabolic process (5); sulfur compound biosynthetic process (63); sulfur compound catabolic process (22); S-adenosylmethionine metabolic process (35); 3'-phosphoadenosine 5'-phosphosulfate metabolic process (7); sulfation (11); hydrogen sulfide metabolic process (3)
Aspect: biological process
Evidence codes: IBA biological aspect of ancestor; IEA electronic annotation

Genes annotated directly (3):
- CDO1 (cysteine dioxygenase type 1): involved in, IEA
- CHST8 (carbohydrate sulfotransferase 8): involved in, IEA
- CHST9 (carbohydrate sulfotransferase 9): involved in, IEA

Genes annotated directly: involved in, IBA; IEA (7):
- CHST2 (carbohydrate sulfotransferase 2)
- SUOX (sulfite oxidase)
- CHST1 (carbohydrate sulfotransferase 1)
- CHST7 (carbohydrate sulfotransferase 7)
- CHST3 (carbohydrate sulfotransferase 3)
- LOC489707 (carbohydrate sulfotransferase 6)
- CHST4 (carbohydrate sulfotransferase 4)

Further genes annotated to more specific terms (198):
GSR, PANK4, SLC1A1, HSD17B4, LOC490346, NIT2, NUDT7, DCAKD, ACOT11, LOC481841, ADO, SETD7, AHCYL2, NNMT, THEM5, THTPA, GGT7, TRMT10B, GCLM, A0A8I3NVY6, PXDNL, HMGCR, CSAD, PPCS, GSTP1,
DOT1L, BHMT, MTRR, LOC100856518, MTR, MVD, PANK3, A0A8I3PNA7, A0A8I3PL19, OGDH, DLST, HAGH, ACSL4, GCDH, LOC610304, METTL1, A0A8I3P4K2, AHCY, MCEE, LOC489397, MICAL1, A0A8I3MNN2, LOC474938, SULT2B1, AGXT,
GSTO2, PDHA1, PNMT, SUCLA2, PCCA, FAR1, SQOR, CTH, MPST, MTHFR, CBS, ACSL5, ELOVL7, A0A8I3NZF8, GAMT, MMUT, GSTO1, OPLAH, CHAC2, FAR2, SULT1A1, GLYAT, ACACA, ACOT12, HMGCS2,
BTD, PAPSS2, LOC481634, MGST2, ACOT6, NUDT8, NOX4, PMVK, MRI1, DLD, CROT, TRMT10C, ACSM5, SULT1C4, SUV39H2, A0A8I3S4W3, APIP, ETHE1, LOC119869267, ACACB, ACAT1, ACOT9, LOC479821, DPEP2, COASY,
BHMT2, A0A8I3NL75, GSS, MARS1, SMYD3, TXNRD1, LOC119867218, ELOVL6, ACSS2, FMO3, GPR153, SUCLG2, LPO, METTL14, ACSS1, LOC612537, PANK1, SULT1B1, SUV39H1, ABCD1, RNMT, CHAC1, DGAT2, ACSL3, ACSL6,
LOC479912, DGAT1, TPK1, LOC476006, GCLC, BPHL, COQ5, GSTK1, HNMT, HPGDS, LIAS, G6PD, SLC25A19, TXNRD2, ELOVL4, GSTA4, PDHX, ELOVL5, ENOPH1, MAT2B, LOC119879505, ACSM3, LOC479822, PAPSS1, TXNRD3,
BCKDHA, MAT1A, A0A8I3PGD2, MLYCD, SULT1C3, FMO1, ACP3, ELOVL1, GGT5, GPX1, PXDN, GSTZ1, LOC102151402, PPCDC, ELOVL3, BAAT, NUDT19, CAMKMT, MAT2A, NME1, MVK, A0A8I3NZE4, HMGCS1, PANK2, OXSM,
SULT1E1, GSTM3, ACLY, SLC19A2, DLAT, SULT6B1, GNMT, ADI1, SULT1C2, BLMH, ACOT8, SETDB1, ACOT7, A0A8I3PNT1, GGT1, DBT, SULT1D1, TRMT10A, CNDP2, FMO2, EPX, AHCYL1, A0A8I3MQV8
